Organism: Danio rerio
Source: Gene Ontology annotations
Aspect: biological process
Evidence codes: ISS sequence or structural similarity

Genes annotated directly (1):
- mepcea (methylphosphate capping enzyme a): involved in, ISS

Further genes annotated to more specific terms (32):
dkc1, ell2, exosc10, exosc2, exosc5, exosc6, exosc9, ice2, ints1, ints10, ints11, ints12, ints14, ints2, ints4, ints5, ints6l, ints7, ints8, larp7, mettl16, nhp2, nop10, polr3b, rpap2,
si:ch73-61d6.3, snapc2, snapc4, toe1, tut1, usb1, zcchc7

GO term: snRNA metabolic process
The chemical reactions and pathways involving snRNA, small nuclear RNA, any of various low-molecular-mass RNA molecules found in the eukaryotic nucleus as components of the small nuclear ribonucleoprotein.
Identifier: GO:0016073
Synonyms: snRNA metabolism
Parent terms: is a RNA metabolic process
Child terms with annotated genes: snRNA transcription (7); snRNA catabolic process (2); snRNA processing (24)
